# inositol phosphate phosphatase activity

Organism: Escherichia coli K-12
Source: Gene Ontology annotations
Aspect: molecular function
Evidence codes: IDA direct assay

Catalysis of the reaction: inositol phosphate(n) + H2O = inositol phosphate(n-1) + phosphate. This reaction is the removal of a phosphate group from an inositol phosphate.

Genes annotated directly (1):
- appA (periplasmic phosphoanhydride phosphatase/multiple inositol-polyphosphate phosphatase): enables, IDA PMID:11035187; IDA PMID:8387749

Further genes annotated to more specific terms (2):
- agp (glucose-1-phosphatase)
- suhB (Nus factor SuhB)

Identifier: GO:0052745
Parent terms: is a phosphatase activity
Child terms with annotated genes: inositol hexakisphosphate phosphatase activity (1); inositol monophosphate phosphatase activity (1)
